Disease: autosomal dominant nonsyndromic deafness 22
Species: Mus musculus
Database: Rat Genome Database disease ontology annotations
Description: An autosomal dominant nonsyndromic deafness that is characterized by postlingual onset with high frequency progressive hearing loss and has material basis in mutation in the MYO6 gene on chromosome 6q14.
Identifier: DOID:0110552
Synonyms: autosomal dominant deafness 22; AUTOSOMAL DOMINANT NONSYNDROMIC HEARING LOSS 22; deafness, autosomal dominant nonsyndromic sensorineural 22; DFNA 22; DFNA22
Parent terms: is a autosomal dominant nonsyndromic deafness; is a familial hypertrophic cardiomyopathy
Evidence codes: IAGP association of genotype and phenotype; ISO sequence orthology

Genes annotated directly (1):
- Myo6 (myosin VI): IAGP from MouseDO; ISO from OMIM; ISO from ClinVar PMID:12687499
